# regulation of type I interferon production

Organism: Homo sapiens
Source: Gene Ontology annotations
Aspect: biological process
Evidence codes: IDA direct assay; IEA electronic annotation; IMP mutant phenotype; ISS sequence or structural similarity; NAS non-traceable author statement; TAS traceable author statement

Any process that modulates the frequency, rate, or extent of interferon type I production. Type I interferons include the interferon-alpha, beta, delta, episilon, zeta, kappa, tau, and omega gene families.

Genes annotated directly (13):
- IRF8 (interferon regulatory factor 8): involved in, ISS; IEA
- PBLD (phenazine biosynthesis like protein domain containing): involved in, IMP PMID:39779683
- IRF7 (interferon regulatory factor 7): involved in, TAS PMID:21490621
- POLA1 (DNA polymerase alpha 1, catalytic subunit): involved in, IMP PMID:27019227
- RNF26 (ring finger protein 26): involved in, IDA PMID:25254379
- LTB (lymphotoxin beta): involved in, NAS PMID:27623349
- TRIM21 (tripartite motif containing 21): involved in, TAS
- LTA (lymphotoxin alpha): involved in, NAS PMID:27623349
- TBK1 (TANK binding kinase 1): involved in, IDA PMID:25636800
- LTBR (lymphotoxin beta receptor): involved in, NAS PMID:27623349
- DTX4 (deltex E3 ubiquitin ligase 4): involved in, TAS
- TRAF3 (TNF receptor associated factor 3): involved in, IEA
- TRIM56 (tripartite motif containing 56): involved in, TAS; IEA

Complexes and other annotated entities (1):
- Lymphotoxin-alpha-beta-LTBR receptor complex: involved in, NAS PMID:27623349

Further genes annotated to more specific terms (124):
- ACOD1 (aconitate decarboxylase 1)
- ARRDC4 (arrestin domain containing 4)
- ATG12 (autophagy related 12)
- ATG5 (autophagy related 5)
- BANF1 (barrier to autointegration nuclear assembly factor 1)
- CACTIN (cactin, spliceosome C complex subunit)
- CD14 (CD14 molecule)
- CGAS (cyclic GMP-AMP synthase)
- CHUK (component of inhibitor of nuclear factor kappa B kinase complex)
- CLEC12A (C-type lectin domain family 12 member A)
- CTPS1 (CTP synthase 1)
- CUL3 (cullin 3)
- CYLD (CYLD lysine 63 deubiquitinase)
- DDX3X (DEAD-box helicase 3 X-linked)
- DDX56 (DEAD-box helicase 56)
- DHX33 (DEAH-box helicase 33)
- DHX35 (DEAH-box helicase 35)
- DHX36 (DEAH-box helicase 36)
- DHX58 (DExH-box helicase 58)
- DHX9 (DExH-box helicase 9)
- G3BP1 (G3BP stress granule assembly factor 1)
- GAPDH (glyceraldehyde-3-phosphate dehydrogenase)
- GARIN5A (golgi associated RAB2 interactor 5A)
- GBP7 (guanylate binding protein 7)
- GPATCH3 (G-patch domain containing 3)
- GSK3B (glycogen synthase kinase 3 beta)
- HAVCR2 (hepatitis A virus cellular receptor 2)
- HMGB1 (high mobility group box 1)
- HMGB2 (high mobility group box 2)
- HSP90AA1 (heat shock protein 90 alpha family class A member 1)
- HSPD1 (heat shock protein family D (Hsp60) member 1)
- IFIH1 (interferon induced with helicase C domain 1)
- IFT54 (intraflagellar transport 54)
- IKBKE (inhibitor of nuclear factor kappa B kinase subunit epsilon)
- IL10 (interleukin 10)
- ILRUN (inflammation and lipid regulator with UBA-like and NBR1-like domains)
- IRAK1 (interleukin 1 receptor associated kinase 1)
- IRF1 (interferon regulatory factor 1)
- IRF2 (interferon regulatory factor 2)
- IRF3 (interferon regulatory factor 3)
- IRF5 (interferon regulatory factor 5)
- IRGM (immunity related GTPase M)
- ISG15 (ISG15 ubiquitin like modifier)
- ITCH (itchy E3 ubiquitin protein ligase)
- KAT8 (lysine acetyltransferase 8)
- KLHL22 (kelch like family member 22)
- KPNA2 (karyopherin subunit alpha 2)
- LILRA4 (leukocyte immunoglobulin like receptor A4)
- LILRB1 (leukocyte immunoglobulin like receptor B1)
- MAVS (mitochondrial antiviral signaling protein)
- MIR21 (microRNA 21)
- MIR26B (microRNA 26b)
- MMP12 (matrix metallopeptidase 12)
- MORC3 (MORC family CW-type zinc finger 3)
- MPHOSPH8 (M-phase phosphoprotein 8)
- MYD88 (MYD88 innate immune signal transduction adaptor)
- NLRC3 (NLR family CARD domain containing 3)
- NMB (neuromedin B)
- NMBR (neuromedin B receptor)
- NPLOC4 (NPL4 homolog, ubiquitin recognition factor)
- OAS1 (2'-5'-oligoadenylate synthetase 1)
- OAS2 (2'-5'-oligoadenylate synthetase 2)
- OAS3 (2'-5'-oligoadenylate synthetase 3)
- OTUD5 (OTU deubiquitinase 5)
- PLCG2 (phospholipase C gamma 2)
- POLR3A (RNA polymerase III subunit A)
- POLR3B (RNA polymerase III subunit B)
- POLR3C (RNA polymerase III subunit C)
- POLR3D (RNA polymerase III subunit D)
- POLR3F (RNA polymerase III subunit F)
- POLR3G (RNA polymerase III subunit G)
- PPHLN1 (periphilin 1)
- PPM1B (protein phosphatase, Mg2+/Mn2+ dependent 1B)
- PQBP1 (polyglutamine binding protein 1)
- PTPN11 (protein tyrosine phosphatase non-receptor type 11)
- PTPN22 (protein tyrosine phosphatase non-receptor type 22)
- PTPRS (protein tyrosine phosphatase receptor type S)
- PYCARD (PYD and CARD domain containing)
- QKI (QKI, KH domain containing RNA binding)
- RAB2B (RAB2B, member RAS oncogene family)
- RBX1 (ring-box 1)
- REL (REL proto-oncogene, NF-kB subunit)
- RELB (RELB proto-oncogene, NF-kB subunit)
- RIGI (RNA sensor RIG-I)
- RIOK3 (RIO kinase 3)
- RIPK2 (receptor interacting serine/threonine kinase 2)
- RNF125 (ring finger protein 125)
- RNF135 (ring finger protein 135)
- RNF216 (ring finger protein 216)
- SETD2 (SET domain containing 2, histone lysine methyltransferase)
- SIGLEC1 (sialic acid binding Ig like lectin 1)
- SIRPA (signal regulatory protein alpha)
- STAT1 (signal transducer and activator of transcription 1)
- STING1 (stimulator of interferon response cGAMP interactor 1)
- SYK (spleen associated tyrosine kinase)
- TANK (TRAF family member associated NFKB activator)
- TASOR2 (transcription activation suppressor family member 2)
- TICAM1 (TIR domain containing adaptor molecule 1)
- TICAM2 (TIR domain containing adaptor molecule 2)
- TIRAP (TIR domain containing adaptor protein)
- TLR2 (toll like receptor 2)
- TLR3 (toll like receptor 3)
- TLR4 (toll like receptor 4)
- TLR7 (toll like receptor 7)
- TLR8 (toll like receptor 8)
- TLR9 (toll like receptor 9)
- TOMM70 (translocase of outer mitochondrial membrane 70)
- TRADD (TNFRSF1A associated via death domain)
- TRAF3IP3 (TRAF3 interacting protein 3)
- TRAF6 (TNF receptor associated factor 6)
- TRAIP (TRAF interacting protein)
- TRIM15 (tripartite motif containing 15)
- TRIM27 (tripartite motif containing 27)
- TRIM28 (tripartite motif containing 28)
- TRIM65 (tripartite motif containing 65)
- TYROBP (transmembrane immune signaling adaptor TYROBP)
- UAP1 (UDP-N-acetylglucosamine pyrophosphorylase 1)
- UFD1 (ubiquitin recognition factor in ER associated degradation 1)
- USP22 (ubiquitin specific peptidase 22)
- XAF1 (XIAP associated factor 1)
- XIAP (X-linked inhibitor of apoptosis)
- YY1 (YY1 transcription factor)
- ZC3HAV1 (zinc finger CCCH-type containing, antiviral 1)
- ZCCHC3 (zinc finger CCHC-type containing 3)

Identifier: GO:0032479
Synonyms: regulation of type I IFN production
Parent terms: is a regulation of cytokine production
Regulates: regulates type I interferon production
Child terms with annotated genes: negative regulation of type I interferon production (50); positive regulation of type I interferon production (80); regulation of interferon-alpha production (30); regulation of interferon-beta production (58)
